Gene set: fanconi anemia
Species: Homo sapiens
Database: Enrichr library OMIM Expanded
Set type: genes associated with a disease
Resource: http://www.omim.org/downloads

Genes (90):
- ADCY1 (adenylate cyclase 1)
- ADCY2 (adenylate cyclase 2)
- ADCY5 (adenylate cyclase 5)
- ADORA2A (adenosine A2a receptor)
- ADRB2 (adrenoceptor beta 2)
- AHR (aryl hydrocarbon receptor)
- AIP (AHR interacting HSP90 co-chaperone)
- AKAP13 (A-kinase anchoring protein 13)
- APC (APC regulator of Wnt signaling pathway)
- ARHGEF4 (Rho guanine nucleotide exchange factor 4)
- ARNT (aryl hydrocarbon receptor nuclear translocator)
- AXIN2 (axin 2)
- BRIP1 (BRCA1 interacting DNA helicase 1)
- BUB1 (BUB1 mitotic checkpoint serine/threonine kinase)
- CAV1 (caveolin 1)
- CAV3 (caveolin 3)
- CCND1 (cyclin D1)
- CDK1 (cyclin dependent kinase 1)
- CDX2 (caudal type homeobox 2)
- CEBPA (CCAAT enhancer binding protein alpha)
- CGA (glycoprotein hormones, alpha polypeptide)
- CREB1 (cAMP responsive element binding protein 1)
- CREBBP (CREB binding lysine acetyltransferase)
- CRHR1 (corticotropin releasing hormone receptor 1)
- CSNK2A1 (casein kinase 2 alpha 1)
- CSNK2A2 (casein kinase 2 alpha 2)
- CTBP1 (C-terminal binding protein 1)
- CTNNB1 (catenin beta 1)
- CXCR2 (C-X-C motif chemokine receptor 2)
- DRD1 (dopamine receptor D1)
- DRD2 (dopamine receptor D2)
- EGFR (epidermal growth factor receptor)
- EP300 (EP300 lysine acetyltransferase)
- FANCA (FA complementation group A)
- FANCB (FA complementation group B)
- FANCC (FA complementation group C)
- FANCD2 (FA complementation group D2)
- FANCE (FA complementation group E)
- FANCF (FA complementation group F)
- FANCG (FA complementation group G)
- FANCI (FA complementation group I)
- FANCL (FA complementation group L)
- FANCM (FA complementation group M)
- FOS (Fos proto-oncogene, AP-1 transcription factor subunit)
- FUS (FUS DNA/RNA binding protein)
- GIPC1 (GIPC PDZ domain containing family member 1)
- GNAI2 (G protein subunit alpha i2)
- GNAQ (G protein subunit alpha q)
- GNAS (GNAS complex locus)
- GTF2B (general transcription factor IIB)
- HDAC2 (histone deacetylase 2)
- HMGA2 (high mobility group AT-hook 2)
- HNF1A (HNF1 homeobox A)
- HNF1B (HNF1 homeobox B)
- HNF4A (hepatocyte nuclear factor 4 alpha)
- HSP90AA1 (heat shock protein 90 alpha family class A member 1)
- IGF1R (insulin like growth factor 1 receptor)
- IQGAP1 (IQ motif containing GTPase activating protein 1)
- JAK1 (Janus kinase 1)
- JAK2 (Janus kinase 2)
- KPNA2 (karyopherin subunit alpha 2)
- LHB (luteinizing hormone subunit beta)
- LHCGR (luteinizing hormone/choriogonadotropin receptor)
- MEN1 (menin 1)
- NCOR2 (nuclear receptor corepressor 2)
- NFKB1 (nuclear factor kappa B subunit 1)
- NHERF1 (NHERF family PDZ scaffold protein 1)
- NR2F1 (nuclear receptor subfamily 2 group F member 1)
- OPRD1 (opioid receptor delta 1)
- PALB2 (partner and localizer of BRCA2)
- PIK3R1 (phosphoinositide-3-kinase regulatory subunit 1)
- PLAG1 (PLAG1 zinc finger)
- POU2F1 (POU class 2 homeobox 1)
- PPARA (peroxisome proliferator activated receptor alpha)
- PPP2CA (protein phosphatase 2 catalytic subunit alpha)
- PRKACA (protein kinase cAMP-activated catalytic subunit alpha)
- PTGIR (prostaglandin I2 receptor)
- PTK2 (protein tyrosine kinase 2)
- PTPN13 (protein tyrosine phosphatase non-receptor type 13)
- PTPRK (protein tyrosine phosphatase receptor type K)
- PTPRU (protein tyrosine phosphatase receptor type U)
- RELA (RELA proto-oncogene, NF-kB subunit)
- RGS18 (regulator of G protein signaling 18)
- SMAD1 (SMAD family member 1)
- STAT3 (signal transducer and activator of transcription 3)
- TFAP2A (transcription factor AP-2 alpha)
- THRA (thyroid hormone receptor alpha)
- TSHB (thyroid stimulating hormone subunit beta)
- TSHR (thyroid stimulating hormone receptor)
- VIPR1 (vasoactive intestinal peptide receptor 1)
